positive regulation of protein deubiquitination
Drosophila melanogaster, Gene Ontology annotations

Any process that activates or increases the frequency, rate or extent of protein deubiquitination.

Identifier: GO:1903003
Synonyms: positive regulation of deubiquitination; positive regulation of protein deubiquitinylation; positive regulation of protein deubiquitylation; up regulation of deubiquitination; up regulation of protein deubiquitination; up regulation of protein deubiquitinylation
Parent terms: is a regulation of protein deubiquitination; is a positive regulation of protein modification by small protein conjugation or removal
Regulates: positively regulates protein deubiquitination
Child terms with annotated genes: positive regulation of protein K63-linked deubiquitination (1)
Aspect: biological process
Evidence codes: IDA direct assay; IMP mutant phenotype

Genes annotated directly (2):
- bam (bag of marbles): involved in, IMP PMID:28484036
- Rack1 (Receptor of activated protein kinase C 1): involved in, IDA PMID:32467643
